Disease: trichorhinophalangeal syndrome type III
Species: Homo sapiens
Database: Rat Genome Database disease ontology annotations
Description: A syndrome that is characterized by sparse hair, beaked nose, long upper lip, and severe metacarpophalangeal shortening and has material basis in heterozygous mutation in the TRPS1 gene on chromosome 8q23.
Identifier: DOID:0080376
Synonyms: Sugio-Kajii syndrome; trichorhinophalangeal syndrome type 3; TRPS3
Parent terms: is a autosomal dominant disease; is a hair disease; is a Congenital Foot Deformities; is a Facies; is a Congenital Hand Deformities; is a Trichorhinophalangeal Syndrome
Evidence codes: EXP inferred from experiment; IAGP association of genotype and phenotype

Genes annotated directly (1):
- TRPS1 (transcriptional repressor GATA binding 1): EXP from CTD; IAGP from ClinVar; IAGP from OMIM; 4 more
